tRNA-2-methylthio-N(6)-dimethylallyladenosine(37) synthase activity
Drosophila melanogaster, Gene Ontology annotations

Catalysis of the reaction: N(6)-dimethylallyladenosine(37) in tRNA + [sulfur carrier]-SH + AH2 + 2 S-adenosyl-L-methionine = 2-methylsulfanyl-N(6)-dimethylallyladenosine(37) in tRNA + [sulfur carrier]-H + 5'-deoxyadenosine + L-methionine + A + S-adenosyl-L-homocysteine + 2 H+.

Identifier: GO:0035597
Synonyms: i6A methylthiotransferase activity; N6-isopentenyladenosine methylthiotransferase activity; tRNA-2-methylthio-N(6)-dimethylallyladenosine synthase activity
Parent terms: is a methylthiotransferase activity; is a catalytic activity, acting on a tRNA
Aspect: molecular function
Evidence codes: IBA biological aspect of ancestor; ISS sequence or structural similarity

Genes annotated directly (1):
- CG6345 (uncharacterized protein): enables, ISS; IBA
